Organism: Candida tropicalis MYA-3404
Source: Gene Ontology annotations
Aspect: molecular function
Evidence codes: IEA electronic annotation

Genes annotated directly (1):
- KRE5 (Kre5p): enables, IEA

GO term: UDP-glucose:glycoprotein glucosyltransferase activity
Catalysis of the addition of UDP-glucose on to asparagine-linked (N-linked) oligosaccharides of the form Man7-9GlcNAc2 on incorrectly folded glycoproteins.
Identifier: GO:0003980
Synonyms: UGGT activity
Parent terms: is a UDP-glucosyltransferase activity
